# abnormal DNA-templated transcription

Organism: Mus musculus
Source: Mouse Genome Informatics, Mammalian Phenotype annotations of single-gene genotypes

any anomaly in the cellular synthesis of RNA on a template of DNA

Genes whose perturbation gives this phenotype (1):
- Yars1 (tyrosyl-tRNA synthetase 1): Yars1<tm1.1Rwb>/Yars1<tm1.1Rwb> PMID:34516839

Identifier: MP:0020845
Synonyms: abnormal cellular transcription; abnormal DNA-dependent transcription; abnormal transcription
Parent terms: is a abnormal cell physiology
